# Chromosome 21 uniparental disomy

Organism: Homo sapiens
Source: Enrichr library Rare Diseases AutoRIF ARCHS4 Predictions
Set type: genes associated with a disease
Resource: https://amp.pharm.mssm.edu/geneshot/

Genes (200):
ABCC1, ACTN4, ACTR2, ADAM15, ADGRF4, AFF4, AHNAK2, ALS2CL, AMY2A, ANXA8, ANXA8L1, APH1A, ARHGEF34P, ARHGEF5, ATP11B, ATP2C1, ATXN2L, BACE2, BAIAP2L1, BHLHE40, BLTP2, C1orf116, C22orf23, CALML3, CAPN1,
CAST, CCDC6, CDC42BPB, CDH3, CELA2A, CELA2B, CELA3A, CELA3B, CELSR1, CEP170B, CHD3, CLCA2, CLDN1, CLPS, CLUH, CNOT1, CNOT12, COL17A1, COL7A1, CRYBG1, CTNND1, DDX17, DSC2, DSC3, DSG3,
DSP, ECE1, EHF, EIF3A, EIF4G1, ERF, ESYT2, FAM120A, FAM168B, FAT2, FBRS, FERMT1, FGFBP1, FLII, FLNB, FZD6, GAK, GALNT3, GANAB, GIPC1, GJB2, GJB3, GJB4, GJB5, GP2,
GPR107, GPR87, HAS3, HDLBP, HMGXB3, HNRNPL, HNRNPUL1, HR, HTT, HUWE1, IFFO2, INTS1, IRF6, ITGA2, ITGA3, ITGA6, ITGB4, ITGB6, ITPKC, ITPR3, JAG2, JUP, KCTD11, KDM2A, KDM5C,
KHNYN, KIAA1671, KLF5, KLK1, KLK5, KRT14, KRT15, KRT17, KRT5, KRT6A, KRT6B, KRT75, LAD1, LAMA3, LAMB3, LAMC2, LSR, MBD2, MICALL1, MINK1, MMP10, MOGS, MPRIP, MST1R, MYH9,
MYO1B, MYO1E, MYO5B, NECTIN1, NFE2L1, NHSL3, NOP9, NUMA1, OSBP, PCNX3, PERP, PHRF1, PKP1, PKP3, PLCH2, PLXNB2, PNLIP, PNLIPRP3, POLR2A, PPL, PPP1R9B, PPP6R1, PRKCSH, PRRC2A, PRSS3P2,
PTHLH, PTPN11, RAI1, RGP1, RUNX1, S100A14, SACK1G, SACK1H, SBF1, SCRIB, SDC1, SEC16A, SEC61A1, SEMA3F, SEMA4B, SERINC2, SERPINB5, SFN, SLC7A1, SLK, SMURF1, SPINT1, SRCAP, ST14, STK24,
SUPT5H, SUPT6H, TACSTD2, TAF15, TAOK2, TCF20, TINAGL1, TM9SF3, TMEM131, TNFRSF21, TNS4, TP63, TRAPPC10, TRIM29, TRIP12, U2AF2, UBE2H, UBE3C, UBTF, UPF1, VAV2, ZDHHC5, ZFP91, ZNF395, ZNF598
